Organism: Homo sapiens
Source: Harmonizome dataset GeneRIF Biological Term Annotations
Set type: biological term
Association: gene-biological term associations from literature-supported statements describing functions of genes
Measurement: association by literature curation

Genes (91):
ACTR2, ACTR3, ADD1, ADD3, ADM, AKT1, APC, APP, BCL6, CADM3, CAV1, CCM2, CD177, CD2AP, CDH1, CDH2, CDH5, CHRM3, CLDN1, CLDN4, CLDN5, COL17A1, CTNNB1, CTNND2, CXCL8,
DCLRE1C, DSG1, EDN1, EGFR, ESR1, F11R, FAT1, FGF7, GHRL, GJA1, GJA4, GJA5, GJA8, GJB1, GJB2, GJC1, GNA11, GPR39, HGF, ICAM1, IL18, IL1B, ITGA6, ITGAM, ITGB3,
ITGB4, JAM2, JAM3, JUP, KLK5, KRIT1, LAMA3, LAMB3, LAMC2, MIR27A, MMP7, MYLK, NAPA, NPHS1, NUMB, OCLN, PECAM1, PLEKHG5, PRKDC, PROC, PTGS2, PTK2B, RAC1, RACK1, RAP1A,
RAP1GAP, RAP1GDS1, RAPGEF3, RHOA, RIGI, ROCK1, ROCK2, STAT1, TEK, TGFB1, TJP1, TNF, TNFSF10, TRB, TRPC4, WASF2

Gene set: junctional
